Organism: Homo sapiens
Source: Alliance of Genome Resources disease annotations
Evidence codes: IAGP association of genotype and phenotype

Associated genes (1):
- SEPTIN4 (septin 4): implicated, IAGP

Disease: spermatogenic failure 99
A spermatogenic failure characterized by male infertility due to asthenoteratozoospermia with severely reduced sperm progressive motility, sperm with a thin midpiece, absence of the annulus, and disorganization of the mitochondrial sheath that has material basis in homozygous mutation in the SEPTIN4 gene (603696) on chromosome 17q22.
Identifier: DOID:0070728
Synonyms: SPGF99
Parent terms: is a autosomal recessive disease; is a spermatogenic failure
